Organism: Homo sapiens
Source: Probes & Drugs

Targets (6):
- AXL (AXL receptor tyrosine kinase): biochemical pActivity 5.7
- JAK2 (Janus kinase 2): cellular pActivity 6.19
- MERTK (MER proto-oncogene, tyrosine kinase): biochemical pActivity 5.7
- JAK1 (Janus kinase 1): inhibitor; biochemical pActivity 6.52; cellular pActivity 7.12
- TYRO3 (TYRO3 protein tyrosine kinase): biochemical pActivity 6.52
- PIK3CD (phosphatidylinositol-4,5-bisphosphate 3-kinase catalytic subunit delta): biochemical pActivity 6.6

Compound: povorcitinib
